# Confetti-like hypopigmented macules

Organism: Homo sapiens
Source: Human Phenotype Ontology gene annotations

Genes with this phenotype in their diseases (7):
- CDKN2B (cyclin dependent kinase inhibitor 2B): Multiple endocrine neoplasia type 1 (ORPHA:652, occasional)
- MEN1 (menin 1): Multiple endocrine neoplasia type 1 (ORPHA:652, occasional); multiple endocrine neoplasia type 1 (OMIM:131100)
- IFNG (interferon gamma): Tuberous sclerosis complex (ORPHA:805, frequent)
- NONO (non-POU domain containing octamer binding): Macrocephaly-intellectual disability-left ventricular non compaction syndrome (ORPHA:466791, occasional)
- TSC2 (TSC complex subunit 2): Tuberous sclerosis complex (ORPHA:805, frequent)
- TSC1 (TSC complex subunit 1): Tuberous sclerosis complex (ORPHA:805, frequent)
- CDKN1B (cyclin dependent kinase inhibitor 1B): Multiple endocrine neoplasia type 1 (ORPHA:652, occasional); Multiple endocrine neoplasia type 4 (ORPHA:276152, occasional)

Identifier: HP:0007449
Parent terms: is a Hypopigmented macule
